HOXC13-AS (HOXC13 antisense RNA)
Homo sapiens, LncTarD

Positively regulated targets (2):
- PTEN (phosphatase and tensin homolog): Breast cancer, ceRNA(miR-497-5p), cell growth(+);cell proliferation(+); PMID 31066051
- HMGA2 (high mobility group AT-hook 2): Nasopharynx carcinoma, ceRNA(miR-383-3p), cell proliferation(+);cell invasion(+); PMID 30536950
